Gene list: Cholesterol, HDL
Species: Homo sapiens
Database: Enrichr library PhenGenI Association 2021
Set type: genes mapped to variants associated with a trait
Resource: https://www.ncbi.nlm.nih.gov/gap/phegeni

Genes (1437):
A2M, AADACL2-AS1, ABCA1, ABCA12, ABCA8, ABCC4, ABRA, ACAA2, ACAT2, ACP2, ACTN4P1, ACTR3, ACTR3B, ADAMTS12, ADAMTS9-AS2, ADCYAP1, ADGRL2, ADH1A, ADH1B, ADH5P2, AFF2, AHR, AIMP1P2, AKAP8P1, AKR1B10P2,
AKR1B1P6, AKR1E2, ALDH1B1, ALK, ALKAL2, ALKBH1, ALX1, ANAPC4, ANGPTL4, ANGPTL8, ANKRA2, ANKRD26P2, ANKRD44, ANKRD46, ANKS1B, ANO4, ANXA1, ANXA2, ANXA4, AOC1, APC, APH1B, APLNR, APOA4, APOA5,
APOB, APOC1, APOE, APOOP5, APP, AQP9, ARAP2, ARHGAP25, ARHGAP42, ARHGEF26-AS1, ARID5B, ARIH2P1, ARL15, ARL2BPP6, ARMC12, ARMH4, ASB3, ASIC2, ASS1P10, ATF6, ATF7IP2, ATG7, ATP10B, ATP11AUN, ATP2B1,
ATP5MC2P2, ATP5PBP6, ATP6V1G1P7, ATP8A2, ATP8B4, ATRN, ATXN7L1, ATXN7L3B, ATXN8OS, AUNIP, AUTS2, BACH1, BANP, BARHL2, BAZ1B, BCL3, BCL6, BDH1, BEND7, BLTP1, BMP2, BMP6, BMP7, BNC2, BORA,
BRD7P1, BRINP3, BRMS1L, BSX, BTBD1, BTBD7P2, BTF3L4P3, BTG1P1, BTG3, BUD13, BZW1P2, C11orf87, C12orf42, C16orf46, C16orf82, C16orf86, C1D, C1orf216, C1orf220, C1QBPP1, C21orf91-OT1, C4orf54, C5orf63, C7, C8A,
CA12, CACNA1D, CACNG3, CACYBPP2, CALCR, CAND1.11, CARMIL1, CASS4, CBFB, CCDC102B, CCDC178, CCDC190, CCDC6, CCL2, CCN2, CCNY, CCSER1, CD109, CD24P2, CD2AP, CD36, CDC123, CDC42BPA, CDC42P6, CDH11,
CDH13, CDH18, CDH19, CDH20, CDH4, CDH9, CDIN1, CDK15, CDK17, CDK4P1, CDK7P1, CELF2-AS1, CELSR2, CEMIP, CEMIP2, CENPC, CENPV, CEP72, CERS6, CERT1, CES4A, CETP, CFAP54, CHCHD2P9, CHCHD3,
CHCHD6, CHD7, CHI3L2, CIBAR1-DT, CICP17, CISTR, CITED2, CITED4, CKS1BP2, CLCN3, CLCN3P1, CLEC10A, CLEC16A, CLEC1B, CLHC1, CLIC4P1, CLNK, CLPB, CLPSL2, CLUL1, CMIP, CMYA5, CNOT6LP1, CNTN3, CNTN4,
CNTN5, CNTNAP2, COBLL1, COL12A1, COL19A1, COL22A1, COL27A1, COMMD1, COPB1, COPRS, COPS8P1, CORO1C, CORO2B, COXFA4P2, CPS1, CRAT, CRBN, CRPPA, CSMD1, CSMD3, CTAGE12P, CTAGE13P, CTCF, CTIF, CTNNA2,
CTNND2, CTPS1, CTSC, CTXN3, CTXND1, CUL4AP1, CUX2, CWC15, CXCL12, CXCL13, CYP4B1, CYRIA, D21S2088E, DAGLB, DAOA-AS1, DBX1, DCAF12L2, DCDC1, DDB2, DDX18, DGAT2, DGCR5, DGKI, DIAPH3, DIAPH3-AS2,
DICER1, DIS3L2, DLC1, DLEU7, DLG1-AS1, DLG2, DLGAP2, DMAC1, DMBX1, DMD, DMRTA1, DNAH11, DNAH5, DNAJC10, DNAJC13, DNAJC3, DNTTIP1, DOCK6, DOK5, DPEP2, DPEP3, DPH6-DT, DPP10, DPP6, DSC3,
DSCAM, DSCAML1, DTHD1, DUOX1, DUSP3, DUSP4, DYDC1, E2F4, EBI3, ECI2, ECT2, ECT2L, EDC4, EDN1, EDN3, EEF1A1P14, EEF1A1P21, EEF1A1P22, EEF1A1P37, EEF1B2P2, EFCAB14, EGFR, EGLN3P1, EIF2S2P7, EIF3H,
EIF4A1P9, EIF4BP1, EIF4BP4, EIF4HP2, ELMO3, ENKD1, ENTPD6, EPAS1, EPB41L2, EPHA3, EPHA4, EPHA6, EPHA7, ERBB4, ERC2, ERG, ERP44, ESM1, ESRRG, ETAA1, EXOC3L1, EXOC5P1, EXOC6, EXTL3, EYA1,
F2, FABP5P10, FADS1, FADS2, FAH, FAM110C, FAM117B, FAM13A, FAM184A, FAM184B, FAM25A, FAM32DP, FAM9C, FANCF, FAT1, FAT3, FBN1, FBXL17, FBXL9P, FBXO33, FCRL4, FCRL5, FCRLA, FCRLB, FDPSP6,
FERD3L, FHL2, FHOD1, FIGN, FKBP1C, FLRT2, FLT1, FMN2, FOXN3, FOXN4, FOXO3, FOXP2, FPR3, FRG2EP, FRMD1, FRMPD4, FSTL5, FTH1P3, FTLP17, FTLP19, FTLP9, FTMT, FTO, FYB2, FZD10-AS1,
FZD7, GALC, GALNS, GALNT2, GAP43, GAPDHP36, GAPDHP56, GAPDHP70, GARRE1, GAS1, GC, GCKR, GCOM1, GCSH, GDNF-AS1, GEMIN5, GEMIN8, GEN1, GFOD2, GFRA2, GINS1, GIT2, GLIS3, GLUD1, GLULP3,
GNA12, GNAI2P2, GNG5P5, GNPATP, GOT2P1, GPATCH2, GPC5, GPC6, GPLD1, GPM6B, GPR139, GPR158, GPX1P1, GRAMD2B, GRHL1, GRIA2, GRID1, GRID1-AS1, GRID2, GRIK1, GRIK2, GRIP1, GRM7, GS1-600G8.3, GSDMC,
GSK3B, GTF3AP4, GTF3AP6, GXYLT1, GZMK, HAS3, HCRTR2, HDGFL1, HEATR1, HECTD4, HECW1, HERPUD1, HHAT, HIBADH, HIGD1AP2, HLA-DRB5, HLA-DRB9, HMGB1, HMGB1P18, HMGB1P22, HMGB1P41, HMGB1P46, HMGB1P47, HMGB3P16, HMGCR,
HMGN1P31, HNF4A, HNF4G, HNMT, HNRNPA1L3, HNRNPA1P4, HNRNPA1P50, HNRNPA1P57, HNRNPA1P58, HNRNPA1P67, HNRNPA1P71, HNRNPA3P13, HOPX, HOXC13-AS, HPCAL1, HSP90AB2P, HSPA9P2, HSPD1P15, HSPE1P16, HTATIP2, HTR2A-AS1, HTT, HYAL6P, ID4, IFTAP,
IGF1, IGKV1OR22-1, IGKV3OR22-2, IKZF1, IL20RA, ILF2P2, ILRUN, IMPDH1P11, INS-IGF2, INTS12, INTS9, INVS, IPO8, IQSEC3, ISX, ITGA11, ITGBL1, ITPK1, ITPR1, ITPRID1, ITPRID2, IZUMO3, JCAD, JKAMPP1, JMJD1C,
JRKL-AS1, KATNBL1P4, KAZN, KCNC2, KCND2, KCNH5, KCNH7, KCNK9, KCNQ3, KCNQ5, KCNT2, KCTD10, KCTD12, KCTD19, KDF1, KDM4D, KDSR, KHDRBS2, KIF26B, KIF6, KIRREL3, KLF14, KLF3-AS1, KLF6, KLHL1,
KLHL13, KLHL14, KLHL24, KLHL29, KLHL4, KLHL6, KLK14, KPNA4, KRT18P24, KRT18P63, KRT19P3, KRT8P25, KRTAP20-3, KRTAP21-3, KRTAP3-2, KYNU, LACTB, LAMA2, LAMC2, LAMP3, LARGE-AS1, LARP1BP1, LDAH, LDHAL6EP, LDHAP3,
LDHAP4, LDHBP3, LETR1, LEUTX, LGMNP1, LHFPL6, LILRA5, LIN28AP1, LINC00184, LINC00290, LINC00330, LINC00358, LINC00378, LINC00379, LINC00457, LINC00460, LINC00485, LINC00583, LINC00589, LINC00607, LINC00613, LINC00648, LINC00676, LINC00705, LINC00707,
LINC00824, LINC00841, LINC00856, LINC00861, LINC00907, LINC00927, LINC00977, LINC01010, LINC01085, LINC01088, LINC01095, LINC01111, LINC01122, LINC01132, LINC01163, LINC01191, LINC01194, LINC01203, LINC01231, LINC01235, LINC01242, LINC01248, LINC01249, LINC01250, LINC01254,
LINC01258, LINC01266, LINC01344, LINC01492, LINC01512, LINC01550, LINC01679, LINC01933, LINC02209, LINC02914, LINC03122, LINGO2, LIPC, LIPG, LITAF, LMCD1-AS1, LMO7DN, LOC100129518, LOC100506457, LOC100507053, LOC100507156, LOC100996634, LOC101927078, LOC101927412, LOC101927460,
LOC101927592, LOC101927797, LOC101927849, LOC101928231, LOC101928233, LOC101928338, LOC101928694, LOC101928775, LOC101929028, LOC101929278, LOC101929398, LOC101929415, LOC101929432, LOC101929454, LOC101929570, LOC101930048, LOC102724340, LOC102724482, LOC102724683, LOC102724766, LOC157273, LOC283299, LOC400655, LOC401478, LOC644919,
LOC728755, LOC90768, LOXL2, LPA, LPCAT1, LPIN2, LPIN3, LPL, LPP-AS2, LRATD1, LRATD2, LRFN2, LRFN5, LRIT3, LRP1B, LRPPRC, LRRC20, LRRC36, LRRC4C, LRRC55, LRRC7, LSAMP, LSAMP-AS1, LSM6, LUZP2,
LYZL1, LZTR1, MACF1, MADD, MAF, MAFB, MAGEC1, MAGEC2, MAGI1, MALRD1, MAML2, MAML3, MAP9, MAPKAP1, MAPKAPK5P1, MAPRE1P1, MAPRE1P2, MARCHF8, MAS1LP1, MAT1A, MATN1, MBP, MC4R, MCTP2, MCUB,
ME2P1, MECOM, MED12L, MEGF10, MESTP2, MESTP3, MESTP4, METTL15P2, METTL16, METTL25B, MEX3B, MFHAS1, MGAT1, MGMT, MICU2, MID1, MINAR1, MIR1252, MIR1255B1, MIR125B2, MIR1263, MIR1265, MIR1288, MIR297, MIR29A,
MIR302F, MIR3144, MIR3169, MIR31HG, MIR3654, MIR365B, MIR3686, MIR4268, MIR4293, MIR4422, MIR4431, MIR4458, MIR4471, MIR4500HG, MIR4752, MIR489, MIR5100, MIR548AG1, MIR548AG2, MIR548AJ1, MIR569, MIR5702, MIR573, MIR585, MIR663A,
MIR675, MIR6880, MIR8062, MIR8079, MIR924HG, MIRLET7F2, MKNK1-AS1, MMAB, MMP2, MN1, MOB3B, MOGAT2, MORC2-AS1, MPPE1P1, MPPED2, MREG, MRLN, MROH7, MROH7-TTC4, MRPL32, MRPS30-DT, MRPS36P2, MRPS5P3, MRTFB, MSANTD2P1,
MSANTD3, MSGN1, MSL3, MSNP1, MSRA, MTCL1P1, MTERF1, MTFR1L, MTHFS, MTND1P24, MTND2P21, MTND2P31, MTND2P7, MTND5P17, MTND5P30, MTND5P9, MTRNR2L6, MTUS1, MTUS2, MTX3, MX1, MYL2, MYO10, MYO16, MYO16-AS1,
MYO18A, MYO1D, MYO1H, MYRF, MYZAP, NAP1L1P1, NBAS, NCEH1, NCK2, NCOA7, NECTIN2, NEDD4, NEFL, NEFM, NEGR1, NEIL3, NEK1, NEK4P1, NEUROD6, NFATC3, NFKB1, NFYAP1, NIFKP2, NINL, NIPA2P1,
NOL3, NPAS3, NPHP4, NPL, NPM1P41, NPY2R, NR0B1, NR1H3, NR4A2, NRAD1, NRBP1, NRG3, NRN1L, NRXN1, NSUN4, NT5C3AP1, NTM, NTNG1, NUBPL, NUFIP1P1, NUFIP2, NUP93, NUTF2, NUTM1, NXPH1,
NXPH2, NYAP2, OAS3, OMA1, ONECUT1, OR11G2, OR11H5P, OR2T8, OR2W3, OR4A40P, OR4A46P, OR4C46, OR4C7P, OR4X1, OR4X2, OR52M1, OR52M2P, OR7H2P, OSBPL9P3, OSMR, OSTM1, OTOGL, OTOL1, P2RX3, P2RY12,
PA2G4P5, PABPC1L, PABPC1P2, PABPC4, PAFAH1B2, PAG1, PALLD, PAQR5, PARD3B, PARN, PARP8, PAWR, PCAT5, PCBP2P3, PCCB, PCDH15, PCDH20, PCDH7, PCDH9, PCDH9-AS2, PCIF1, PCNX3, PCSK2, PCSK7, PDE10A,
PDE1A, PDE3A, PDE4B, PDE4D, PDE9A, PDK1P1, PEBP4, PENK, PEPD, PES1P1, PEX5L, PFKFB3, PGAM5P1, PGAP1, PGBD3P1, PGPEP1L, PGS1, PHB2P1, PHF8, PID1, PIGV, PIK3R1, PIPOX, PITRM1-AS1, PITX2,
PLA2G12AP2, PLA2G15, PLCB4, PLCG1, PLCL1, PLD1, PLEKHG1, PLEKHG4, PLG, PLOD2, PLS3, PLSCR2, PLSCR4, PLTP, POC5, POLK, POLR1F, POM121L12, POP4, POTEA, POU1F1, POU3F4, POU6F2, PPARGC1A, PPEF2,
PPM1B, PPM1H, PPP1R10P1, PPP1R1C, PPP2R2B, PRDX4P2, PRELID2, PRICKLE1, PRKAG3, PRKN, PRL, PRMT7, PRPF19P1, PRPS1P1, PRRC1, PSAT1P1, PSAT1P3, PSD3, PSKH1, PSMB2, PSMC1P11, PSMD1, PTER, PTMAP5, PTMAP6,
PTN, PTPRD, PTPRJ, PTPRM, PTPRN2, PTPRQ, PTPRU, PYGB, QTMAN, R3HDM2, RAB11B, RAB2A, RAB3C, RAB3GAP1, RAB3GAP2, RAB8B, RAC1P8, RAD23BP2, RAD51B, RALYL, RANBP10, RAPSN, RASAL2-AS1, RASEF, RASGRP4,
RASSF8, RASSF9, RBBP4P5, RBBP6, RBFOX1, RBFOX3, RBM17, RBM22P2, RBM46, RBM5, RBMS3, RBMS3-AS2, RBMS3-AS3, RBMXP1, RBPJ, RET, RETREG1, RFPL4AP5, RFPL4AP7, RFX7, RFX8, RGS2, RHBDL3, RHOF, RICTOR,
RIMS1, RMDN2, RMI2, RMST, RNA5SP156, RNA5SP173, RNA5SP198, RNA5SP208, RNA5SP220, RNA5SP231, RNA5SP234, RNA5SP279, RNA5SP293, RNA5SP32, RNA5SP326, RNA5SP340, RNA5SP347, RNA5SP349, RNA5SP404, RNA5SP43, RNA5SP431, RNA5SP438, RNA5SP450, RNA5SP470, RNA5SP484,
RNA5SP73, RNA5SP87, RNA5SP93, RNA5SP94, RND3, RNF121, RNF157, RNPS1P1, RNU6-56P, RNU6ATAC5P, RNU7-2P, RNU7-65P, RNY4P22, ROBO2, ROR1, RORA, RORB, RP1, RPA2P2, RPL10P11, RPL12P4, RPL13AP15, RPL13AP24, RPL15P15, RPL15P2,
RPL15P22, RPL15P3, RPL15P5, RPL17P14, RPL17P19, RPL17P33, RPL18AP17, RPL18P1, RPL18P7, RPL18P8, RPL21P112, RPL21P119, RPL21P46, RPL21P55, RPL21P59, RPL21P93, RPL22P22, RPL23AP31, RPL23AP81, RPL26P14, RPL26P5, RPL27AP5, RPL29P13, RPL29P18, RPL29P29,
RPL30P9, RPL31P31, RPL31P56, RPL32P14, RPL34-DT, RPL34P23, RPL34P25, RPL35AP19, RPL35P6, RPL35P9, RPL36AP16, RPL36AP21, RPL36AP26, RPL36AP6, RPL37P10, RPL39P21, RPL3P6, RPL41P5, RPL6P11, RPL6P12, RPL6P18, RPL6P25, RPL6P5, RPL7AP18, RPL7AP28,
RPL7AP56, RPL7AP57, RPL7P25, RPL7P45, RPL7P47, RPL7P59, RPLP0P7, RPS10P12, RPS10P13, RPS12P25, RPS14P7, RPS15AP34, RPS15P6, RPS19P6, RPS20P25, RPS23P3, RPS23P5, RPS26P57, RPS27AP16, RPS27P16, RPS27P19, RPS27P21, RPS27P27, RPS27P28, RPS29P6,
RPS2P27, RPS2P38, RPS3AP49, RPS3AP5, RPS3AP9, RPS4XP9, RPS6P12, RPS6P13, RPS6P15, RPS6P22, RPS7P5, RPSAP10, RPSAP35, RPSAP37, RPSAP55, RPUSD4, RSL24D1P10, RSPO3, RTKN2, RTN4, RUNX2, RXRG, RYR2, SALL2, SALL4P6,
SAMD4A, SATB1-AS1, SBNO1, SCARB1, SCART1, SCFD1, SCN3B, SCN7A, SDCBPP2, SDK1, SDR16C6P, SDS, SDSL, SEC16B, SEC63P2, SEMA3A, SEMA3C, SEMA3D, SEMA3E, SEMA5A, SEMA5B, SEMA6D, SEPHS1, SEPTIN2P1, SERP2,
SETD2, SFMBT2, SGCEP1, SGCZ, SH2D4A, SH3RF1, SH3YL1, SHB, SHLD1, SHROOM4, SI, SIK3, SIPA1L1, SIRPA, SIRPB3P, SLC15A5, SLC16A11, SLC16A7, SLC17A6, SLC1A1, SLC22A24, SLC22A8, SLC25A3P3, SLC25A5P9, SLC30A3,
SLC34A2, SLC35F4, SLC35G3, SLC37A1, SLC39A8, SLC45A1, SLC4A1APP2, SLC6A15, SLC7A14, SLC9A5, SLC9A9, SLCO5A1, SLEAR, SLIT2, SLIT3, SMARCA2, SMIM2-AS1, SMIM20, SMPD3, SMUG1P1, SNORD61, SNRPFP3, SNTB1, SNTB2, SNX13,
SNX19, SNX25, SOCS5P5, SORCS1, SORCS3, SORCS3-AS1, SOST, SPAG17, SPANXN4, SPATA20P1, SPDEF, SPDL1, SPHKAP, SPMIP7, SPTLC1P2, SPTLC2, SRGAP1, SRGAP2, SRIP1, SRRM1P3, SRSF1P1, SS18, SSR1P1, ST13P11, ST13P7,
ST3GAL1, ST6GALNAC2P1, STAB1, STAG1, STARD3, STARD4-AS1, STEAP2-AS1, STOML3, STXBP5-AS1, SUGP1, SULT1B1, SUMF1, SUMO2P2, SUMO2P4, SUMO2P5, SUPT3H, SUZ12P2, SYNM, SYNPR, SYT1, TACC2, TANC1, TARDBPP2, TARS2P1, TASL,
TBC1D4, TBCA, TBL1X, TBL2, TBR1, TCF7L2, TCP1P3, TDRD15, TEAD4, TENM2, TENT2, TEP1, TET1P1, TEX10, TEX47, TGFBR3, THAP7, THAP7-AS1, THBS4, THEMIS3P, THOC5, THSD7A, THSD7B, TIPE3, TMC3,
TMCC1P1, TMCO5B, TMEM106B, TMEM120B, TMEM132D, TMEM163, TMEM18, TMEM208, TMEM232, TMEM247, TMEM258, TMEM97P2, TMOD2, TMOD3, TMPRSS2, TNFAIP3, TNFRSF21, TNFSF18, TNFSF4, TNNT2, TOMM22P6, TOMM40, TPM1, TRA-AGC15-1, TRAPPC8,
TRC-GCA5-1, TRE-TTC2-1, TRI-AAT11-1, TRIB1, TRMT112P1, TRPC3, TRPM3, TRPS1, TTC21B, TTC39B, TTC8, TUSC1, TUT7, TXNP2, UBA52P6, UBASH3B, UBBP1, UBDP1, UBE2L3, UBE3B, UBL5P2, UBL5P3, UNC45B, UNC5D, UNCX,
UNGP1, UQCRFS1, USH2A, USP34, USP6NL, UTP15, VAPB, VAV3-AS1, VDAC1P12, VEGFA, VEGFC, VENTXP7, VESTAR, VPS41, VPS4A, VRK2, VSTM2B, WAC-AS1, WASL, WBP11P1, WDR3, WDR81, WDSUB1, WWC3, WWOX,
XIRP2, XKR4, XKR9, XPO1, XYLT1, YBX1P3, YJU2, YWHAZP1, YWHAZP5, YY1P2, ZBTB20, ZBTB42, ZCCHC8, ZDHHC18, ZFAND2A, ZFHX3, ZFYVE9P2, ZNF101P2, ZNF236, ZNF257, ZNF326, ZNF335, ZNF385D, ZNF420, ZNF469,
ZNF536, ZNF568, ZNF57, ZNF648, ZNF664, ZNF664-FAM101A, ZNF706, ZNF780B, ZNRF2, ZPLD1, ZPR1, ZYG11B
